# resistance to chemicals: decreased (tomatine)

Organism: Candida albicans SC5314
Source: Candida Genome Database phenotype annotations

Genes whose perturbation gives this phenotype (1):
- PEF1: null, homozygous diploid, classical genetics PMID:41920808

Parent terms: is a resistance to chemicals: decreased
